Organism: Homo sapiens
Source: ChEA3 tissue library, skin
Content: genes co-expressed with the factor in samples of this tissue

Co-expressed genes (300):
COL4A2 COL4A1 COL5A1 CNN1 TAGLN SPARC PLOD1 ITGA11 ADAMTS12 COL5A2 CCN2 LOXL1 PXDN BGN AFAP1 SERPINH1 FKBP10 LOXL2 BMP1 FOXS1 COL5A3 MYL9 COL6A1 PDLIM7 ADAMTS2
CHSY3 POFUT2 ACTG2 PAPPA ADGRA2 RCN3 COL1A1 FSCN2 LMOD1 IGFBP7 EMILIN1 CHPF2 BARX1 CNTNAP1 HSPG2 MRC2 CREB3L1 ICAM1 FERMT2 FBN1 SYDE1 INHBA FN1 RGS4 ABL1
PLXND1 CERCAM ANXA6 CTIF DAPK3 PTK7 EFEMP2 GALNT10 SCARF2 COL6A2 ZYX SDC2 RRBP1 DMPK ANKRD1 COL1A2 PALM2AKAP2 JPH2 PDGFRB FBN2 P3H1 CLIP2 PLEKHG2 TGFB1I1 ACTA2
ADAM19 POSTN LAMC1 MXRA7 CD248 LIMS2 LASP1 LRP1 NID2 SLC39A13 RASA3 COL16A1 LRRC32 MYL4 TPM2 PPP1R14A ADAMTS7P1 PIP5K1C LOX CALD1 PXDC1 STC2 CUEDC1 IL6 CXXC5
ELN TGFB2 DACT1 FLNC MXRA8 SPOCD1 LIF CSF1 NTN4 MICAL2 COL8A1 NUMBL NID1 CDH11 GNA12 HIC1 SPEG C11orf24 PLPPR2 FSTL1 ITGA5 OLFM2 CCDC80 GATA6 MYOCD
AC234582.2 LAMB2 NHERF2 FOXC2 PARVA RUSC2 VASN IGFBP4 CCL2 ITIH3 BIN1 ETV3L NACC2 ADAMTS10 SLC7A2 AEBP1 DAP GNAI2 EMILIN2 ARHGEF25 EVA1B PTX3 TPM1 MAGED1 GPSM1
ADAMTS7 ENG SYNPO GRK5 ADAM12 KIRREL1 PRSS35 P3H3 ACTN1 TGFB1 RTL8C BCAR1 ST3GAL1 SLC16A3 ZCCHC24 CAVIN1 RFTN1 SERPINE1 DENND5A EDIL3 SLC39A7 PCOLCE CSRP1 GLIS2 NCOR2
IL17B DOK1 DLG4 VCAM1 THBS3 EHD1 ELFN1 NPPB FOXL1 TMEM184B SCYL1 GALNT2 MAGED4B SIX5 ITGA8 TLN1 MEGF8 FBLN2 EHD2 LTBP1 CD151 CPZ DKK3 INS-IGF2 LMCD1
CYB5R3 PEA15 TNFRSF10D MAN2B2 KCTD20 CD276 STK32B PLXNA3 DAAM2 MMP23A CKAP4 ARFGAP1 SDF4 PALM LAMB1 TBC1D2B NDST1 PPP1R9B FHL3 NFATC4 TEAD3 ECE1 PPP1R18 ERGIC1 NCKAP5L
PODN MAFK VCL TP53I11 CLIP3 MGRN1 LDHAP7 ARHGEF40 ATP8B2 AP2A1 CEMIP CHPF SSC5D HSPB6 RELB P4HA1 MRGPRF AMPD2 PACS1 COL6A3 ITM2C THY1 COL12A1 PLD3 SAMD14
TFE3 JDP2 MYO1C LTBP3 GJD3 PHLDB1 TGM2 GGTLC4P CCDC102A ANKRD52 ZBTB47 P4HB EVC QSOX1 RCN1P2 OAF ADCY6 NAV1 ARHGEF2 SLC1A7 THBS2 TNS1 MRTFA CHST3 FZD2
MEDAG DBN1 SORBS3 GNA11 JCAD SPHK1 ZNF865 PLEKHO1 TMEM240 TRIM8 NME4 MGAT1 PCDHA6 FBLIM1 ACAN SOD3 ADORA2A EPB41L3 RAB11FIP5 LTBP2 TRIOBP NLGN2 OSBPL5 NREP FBLN5

Transcription factor: ZNF469 (zinc finger protein 469)
